# B4GALT5

Organism: Homo sapiens
Source: Enrichr library BioPlex 2017
Set type: proteins that physically interact with the named protein or belong to its complex
Resource: http://bioplex.hms.harvard.edu/

Genes (17):
- AVP (arginine vasopressin)
- CRP (C-reactive protein)
- FAM234B (family with sequence similarity 234 member B)
- FCGRT (Fc gamma receptor and transporter)
- GABRG2 (gamma-aminobutyric acid type A receptor subunit gamma2)
- GINM1 (glycosylated integral membrane protein 1)
- HLA-DPA1 (major histocompatibility complex, class II, DP alpha 1)
- HSPA13 (heat shock protein family A (Hsp70) member 13)
- IL13RA2 (interleukin 13 receptor subunit alpha 2)
- IL20RB (interleukin 20 receptor subunit beta)
- IL27RA (interleukin 27 receptor subunit alpha)
- KERA (keratocan)
- MGAT4C (MGAT4 family member C)
- SLC39A9 (solute carrier family 39 member 9)
- SYT12 (synaptotagmin 12)
- TNF (tumor necrosis factor)
- TPCN2 (two pore segment channel 2)
